# ZNF174 (zinc finger protein 174)

Organism: Homo sapiens
Source: ChEA3 tissue library, heart
Content: genes co-expressed with the factor in samples of this tissue

Co-expressed genes (300):
C6orf47, RITA1, NAA60, THTPA, MRPL36, CENPBD1P, OGFOD2, SERGEF, ABHD16A, INCA1, ALKBH6, RIOX1, EEF2KMT, OVCA2, GPS2, RBFA, TMEM102, POLDIP2, NUDT14, MDP1, KDM8, SELENON, MED27, GFOD3P, RASA4CP,
METTL17, ZBTB45, TIRAP, MRPS2, POMT1, NOL12, LAP3, SMIM10L2B, RP3-461F17.3, NEURL4, TTC36, PINK1, SLC30A5, ORAI3, VPS11, ZNF629, AP000347.4, ST7, INTS12, RP11-108M9.5, ZFP41, FAM187A, NINJ2, STRIP1, GBGT1,
C10orf143, PDPK1, TGFBR3L, ZDHHC4, UCHL3, SLC25A1P5, KIF9, ZNF512, PIGBOS1, ZNF883, DNAAF19, POLR1H, EIF4ENIF1, FAM86EP, RPL23AP49, ZFAT, PDXDC1, FTCDNL1, TMEM191B, C1QTNF9B, GCSHP5, MLEC, SLX1B, IQSEC3, ZCCHC18,
EXO5, ZNF337, SLC38A3, RP13-512J5.1, RPL23AP1, ARMH1, RP11-903H12.5, ZBED1, RP11-795F19.5, ABHD11, RP11-104G3.2, AC025335.1, KDM4D, RP11-111F5.5, FAM231D, CALHM6, AC213203.1, PRR34, KLRA1P, NUPR2, MBLAC1, SYNJ2BP-COX16, SLC50A1, TSTD3P, ZFP92,
CCDC192, RASA4DP, NUDT7, FAM182B, PHKG2, ATG101, RPS4XP16, FLRT1, SMURF2P1, KIZ, ZNF550, HLA-J, RP11-274B21.12, ZNRF2P2, BBS12, RPL23AP87, RP11-261C10.7, RP11-50E11.2, TCP10L, MANEAL, PTCHD3P1, AC010547.9, GLUD1P3, RP11-27I1.4, PPIEL,
RP11-848P1.9, RP11-106M3.2, RP11-96A1.4, ZNF57, RAET1G, ZNF341, SAXO2, FAM86HP, AGAP10P, REP15, BEND3P1, CELF6, NT5C1B, STPG4, AF011889.5, MRPS31P4, VXN, KCNE2, RPSAP41, MSH5-SAPCD1, MIPEPP3, MEI4, PPP1R2, C20orf204, ZNF137P,
ALX3, UBXN8, GS1-259H13.13, CBR3, ENDOU, SMIM2, RP11-453E17.3, SENP8, RP11-17M15.2, ATE1OSP, RP11-611O2.3, SIGLEC16, YTHDF3, TRIOBP, GCSHP3, MISFA, RP4-614O4.11, SULT1A3, CTC-459F4.6, ZC3H10, SULT1A2, CD48, TMED6, IFT70B, BPHL,
GLUD1P2, ATP13A5, FBXW10B, RP11-553K23.2, IQCH, ACOT6, SUV39H1, RNASE2, AP002884.2, ACMSD, CICP16, HCG27, KRT18P34, ZSWIM9, SKOR1, TPBGL, TMEM191A, SIGLEC11, CD27, SUGT1P1, RP11-343C2.9, HSD17B3, TRDC, LINC00674, DFFBP1,
WEE2, BAHD1, AC090958.5, AC010731.4, RP3-465N24.5, TP53TG3D, FLVCR2, KRTAP5-2, RP11-419C5.2, RP11-134G8.6, RP11-574E24.3, RP11-403P17.5, SLC25A18, TEX21P, C3orf80, ERLEC1P1, CPO, ERICH6, RP11-204M4.2, LRRC74BNL, BMS1P3, GOLGA8M, PLGLB2, RP11-475I24.9, CHRM1,
SPDYE18, RP11-495P10.10, RP1-34B20.4, RP11-213G2.1, SEPTIN14P19, RP1-302G2.5, AC009120.3, KRT6A, DMBT1, ULK4P3, HCAR2, GFER, FAM86C1P, FTCD, FAM91A3P, OR8T1P, ACKR5, ZBTB45P1, RNASE4, SORD2P, DEFB109D, RP11-403I13.4, AC108938.5, SAA4, AC016582.2,
GLYCTK, C4BPA, RPS9P1, CROCCP2, ULK4P1, TEX12, LGALS9, HCG22, KRT13, ULK4P2, AP4B1, ENO4, RP11-1221G12.2, AP003419.11, RP11-262H14.11, ADAD2, PKD1L3, RPS21P4, PPP1R42, FAM238A, RP11-295P9.13, XXBAC-BPG181B23.6, AK1, PSCA, PFN1P6,
RP11-307N16.6, RP11-73B2.6, UBE2L3, MUC22, CH17-478G19.2, CH17-385C13.2, SCAMP1, FAM86FP, RP11-69H7.2, BP-2171C21.2, ST3GAL1P1, NUP210P3, ZNF705A, OR2A20P, RFPL3S, RP11-392E22.5, AC010642.2, SAA2-SAA4, RP13-33H18.1, RAB44, UGT1A6, LRCOL1, CT62, RP11-697N18.3, H2BP1
